# spacer

Organism: Homo sapiens
Source: Harmonizome dataset GeneRIF Biological Term Annotations
Set type: biological term
Association: gene-biological term associations from literature-supported statements describing functions of genes
Measurement: association by literature curation

Genes (20):
ADAMTS13 ADAMTS4 BYSL DMD ERCC5 ESR1 F10 FGF1 HOXA@ MET MYC MYL4 PIN1 PPARG REN RMRP ROR1 SYT7 VWA2 VWF
